# cell cycle phase transition (GO:0044770)

Organism: Danio rerio
Source: FishEnrichr library GO Biological Process GeneRIF
Set type: genes linked to the term through PubMed papers that mention both

Genes (13):
ccnd1, cdh1, cdkn1d, edn1, fbxo5, gspt1l, id2a, mapk1, mapk3, meis1b, mych, top2a, top2b
